Organism: Caenorhabditis elegans
Source: WormEnrichr library Coexpression Predicted GO Cellular Component 2018
Set type: genes predicted for the term from their co-expression with genes already linked to it

Genes (160):
pph-5 haf-6 vha-6 kat-1 ogdh-1 haf-9 mrpl-45 atad-3 clh-5 agef-1 sec-16A.1 tfg-1 gcy-12 hsp-1 sqd-1 sca-1 nol-6 ech-5 copd-1 uso-1 rplp-0 atn-1 pcp-3 myrf-1 epg-3
rab-1 tpst-1 dpy-13 pyc-1 atp-1 tat-5 mrpl-46 dpy-5 vha-11 nuo-5 lec-1 mrps-15 rps-3A rpl-6 rpl-9 F46B6.6 grh-1 gcn-1 pad-1 tpi-1 ptc-3 cct-3 nsun-2 dapk-1 copg-1
pst-1 coq-8 mdh-1 pgm-1 ahcy-1 rpl-3 lon-3 mppa-1 rpl-7 cpr-5 srpa-72 R06F6.8 rpl-4 tufm-1 hsp-60 rme-8 gbf-1 rps-5 aco-2 rpl-19 cdc-48.2 larp-1 K02G10.5 rps-11 haf-4
zyg-8 eif-3.H set-27 Y38F2AR.12 ile-1 Y16B4A.2 chc-1 fce-1 elo-3 cra-1 pab-1 cct-8 alp-1 copa-1 tsn-1 Y54E2A.4 laf-1 unc-60 pdhb-1 adk-1 smp-2 vab-19 mars-1 etfa-1 unc-54
Y37E3.17 cct-7 cct-6 ctsa-3.1 cox-15 rfgp-2 rol-6 vbh-1 dap-3 cul-3 rpsa-1 nep-17 hsp-4 spg-7 cpt-2 copb-1 ctsa-2 hpo-29 cnt-1 lev-11 gldc-1 gas-1 abcf-3 bckd-1B lin-42
unc-116 C18B2.5 erfa-1 tba-4 gmps-1 rde-12 rpn-1 fars-1 rps-3 rps-4 pgm-2 F44E7.4 hsp-6 arp-1 K04C2.2 gcst-1 tufm-2 sec-23 sqt-1 srf-3 cand-1 men-1 rack-1 copb-2 maph-1.1
nep-22 smd-1 blmp-1 sec-31 pan-1 ivd-1 mua-3 act-1 cdh-10 rpl-18

Set: COPI-coated vesicle membrane (GO:0030663)
